# Tec1p-Ste12p-Dig1p complex

Organism: Candida albicans SC5314
Source: Gene Ontology annotations
Aspect: cellular component
Evidence codes: IBA biological aspect of ancestor

A multiprotein complex that is involved in the transcriptional regulation of primarily filamentation genes, but also mating genes, in the yeast S. cerevisiae.

Genes annotated directly (1):
- CPH1 (homeodomain family transcription factor): part of, IBA

Identifier: GO:1990527
Parent terms: is a protein-containing complex
